prostanoid metabolic process
Gallus gallus, Gene Ontology annotations

The chemical reactions and pathways involving prostanoids, any compound based on or derived from the prostanoate structure.

Identifier: GO:0006692
Synonyms: prostanoid metabolism
Parent terms: is a icosanoid metabolic process; is a unsaturated fatty acid metabolic process
Child terms with annotated genes: prostaglandin metabolic process (13); prostanoid biosynthetic process (10)
Aspect: biological process
Evidence codes: IEA electronic annotation

Genes annotated directly (1):
- MGST3 (microsomal glutathione S-transferase 3): involved in, IEA

Further genes annotated to more specific terms (13):
- ACOX1 (acyl-CoA oxidase 1)
- CD74 (CD74 molecule)
- DAGLB (diacylglycerol lipase beta)
- HPGDS (hematopoietic prostaglandin D synthase)
- MIF (macrophage migration inhibitory factor)
- PLA2G10 (phospholipase A2 group X)
- PLA2G4A (phospholipase A2 group IVA)
- PTGES2 (prostaglandin E synthase 2)
- PTGES3 (prostaglandin E synthase 3)
- PTGR2 (prostaglandin reductase 2)
- PTGS1 (prostaglandin-endoperoxide synthase 1 (prostaglandin G/H synthase and cyclooxygenase))
- PTGS2 (prostaglandin-endoperoxide synthase 2)
- TBXAS1 (thromboxane A synthase 1)
